Relations of Homo sapiens AMY1A in curated interaction databases, through Pathway Commons

AMY1A interacts with ABCA8 (BioGRID) [PMID 33961781]; ACTR8 (IntAct/BioGRID) [PMID 26186194, 28514442]; AKAP1 (BioGRID/HPRD) [PMID 12414807]; AKAP8 (BioGRID/HPRD) [PMID 12414807]; AKNAD1 (BioGRID) [PMID 33961781]; AMY2B (BioGRID) [PMID 33961781]; ARAF (IntAct/BioGRID) [PMID 32707033]; ARMCX3 (BioGRID) [PMID 33961781]; ASCC2 (BioGRID) [PMID 33961781]; AXL (IntAct/BioGRID) [PMID 32707033]; B3GALNT1 (IntAct/BioGRID) [PMID 26186194, 28514442, 33961781]; BAK1 (BioGRID) [PMID 33961781]; BTBD1 (BioGRID) [PMID 33961781]; C10orf53 (BioGRID) [PMID 33961781]; CACUL1 (BioGRID) [PMID 33961781]; CAMK1D (IntAct/BioGRID) [PMID 26186194, 28514442]; CCDC174 (BioGRID) [PMID 33961781]; CCRL2 (IntAct/BioGRID) [PMID 26186194, 28514442]; CDC7 (IntAct/BioGRID) [PMID 32707033]; CDK2AP1 (IntAct/BioGRID) [PMID 17353931]; CDKL3 (IntAct/BioGRID) [PMID 32707033]; CFB (BioGRID) [PMID 33961781]; CMKLR1 (BioGRID) [PMID 33961781]; COG2 (BioGRID) [PMID 33961781]; COMMD1 (BioGRID) [PMID 33961781].
AMY1A interacts with CORO1C (BioGRID) [PMID 33961781]; DAZ2 (BioGRID) [PMID 33961781]; DDX17 (IntAct/BioGRID) [PMID 28514442, 33961781]; DNAH17 (BioGRID) [PMID 33961781]; DUSP4 (IntAct/BioGRID) [PMID 31980649]; E2F6 (IntAct/BioGRID) [PMID 27705803]; ECE2 (BioGRID) [PMID 33961781]; EEF1AKMT4 (BioGRID) [PMID 33961781]; EEF1AKMT4-ECE2 (BioGRID) [PMID 33961781]; FAM24B (BioGRID) [PMID 33961781]; FKBP5 (BioGRID) [PMID 33961781]; FNBP4 (BioGRID) [PMID 33961781]; FNDC5 (BioGRID) [PMID 33961781]; FOXN4 (IntAct/BioGRID) [PMID 28514442, 33961781]; FOXO1 (BioGRID) [PMID 36964488]; FRMD1 (IntAct/BioGRID) [PMID 28514442, 33961781]; GKN1 (IntAct/BioGRID) [PMID 28514442, 33961781]; GTF2B (IntAct/BioGRID) [PMID 26186194, 28514442, 33961781]; GYG1 (BioGRID) [PMID 33961781]; GYG2 (BioGRID) [PMID 33961781]; GYS1 (BioGRID) [PMID 33961781]; HBQ1 (BioGRID) [PMID 33961781]; HINT2 (BioGRID) [PMID 33961781]; HTN3 (BioGRID) [PMID 26544073]; JAK2 (BioGRID) [PMID 33961781].
AMY1A interacts with KIR2DS2 (IntAct/BioGRID) [PMID 26186194, 28514442]; KLF15 (BioGRID) [PMID 33961781]; KLHL22 (BioGRID) [PMID 33961781]; LYPD6B (BioGRID) [PMID 33961781]; MAB21L1 (IntAct/BioGRID) [PMID 26186194, 28514442]; MAGED2 (BioGRID) [PMID 33961781]; MAP3K13 (IntAct/BioGRID) [PMID 32707033]; MAPK12 (IntAct/BioGRID) [PMID 32707033]; MTCH2 (BioGRID) [PMID 33961781]; MUC5B (BioGRID) [PMID 9109822]; MUC7 (IntAct/HPRD) [PMID 16203048]; MYL2 (BioGRID) [PMID 33961781]; NPB (IntAct/BioGRID) [PMID 28514442, 33961781]; NTNG1 (BioGRID) [PMID 33961781]; OMP (BioGRID) [PMID 33961781]; OXSR1 (IntAct/BioGRID) [PMID 32707033]; P2RX2 (BioGRID) [PMID 33961781]; PABPN1L (BioGRID) [PMID 33961781]; PIM1 (BioGRID) [PMID 33961781]; PLEKHG6 (IntAct/BioGRID) [PMID 28514442, 33961781]; PLEKHO1 (BioGRID) [PMID 33961781]; PLK4 (IntAct/BioGRID) [PMID 24981860]; PMPCB (IntAct/BioGRID) [PMID 26186194, 28514442, 33961781]; PRKAB2 (BioGRID) [PMID 31900314]; PRKAR2B (IntAct/BioGRID) [PMID 26186194, 28514442, 33961781].
AMY1A interacts with PRKCE (BioGRID) [PMID 33961781]; PRKN (BioGRID) [PMID 35256949]; PRSS45P (BioGRID) [PMID 33961781]; RASSF6 (IntAct/BioGRID) [PMID 24366813]; RCAN1 (IntAct/BioGRID) [PMID 28514442, 33961781]; RCAN2 (IntAct/BioGRID) [PMID 26186194, 28514442, 33961781]; RHOBTB1 (IntAct/BioGRID) [PMID 28514442, 33961781]; RING1 (BioGRID) [PMID 33961781]; RIPK3 (IntAct/BioGRID) [PMID 26186194, 28514442, 33961781]; RPS6KA4 (IntAct/BioGRID) [PMID 32707033]; SCAMP2 (BioGRID) [PMID 33961781]; SLC39A3 (BioGRID) [PMID 33961781]; SMARCB1 (IntAct/BioGRID) [PMID 24981860]; SMYD3 (IntAct/BioGRID) [PMID 24981860]; SNW1 (BioGRID) [PMID 33961781]; SOD2 (IntAct) [PMID 17353931]; SRRT (BioGRID) [PMID 33961781]; ST3GAL5 (BioGRID) [PMID 33961781]; STARD3NL (BioGRID) [PMID 33961781]; STBD1 (IntAct/BioGRID) [PMID 26186194, 28514442]; STK11 (BioGRID) [PMID 33961781]; STRADA (IntAct/BioGRID) [PMID 32707033]; TIMM10 (BioGRID) [PMID 33961781]; TNFRSF19 (IntAct/BioGRID) [PMID 28514442, 33961781]; TNIP1 (BioGRID) [PMID 36898370].
AMY1A interacts with TRAPPC12 (IntAct/BioGRID) [PMID 26186194, 28514442, 33961781]; TSFM (IntAct/BioGRID) [PMID 28514442, 33961781]; TTL (BioGRID) [PMID 33961781]; UBL7 (IntAct/BioGRID) [PMID 26186194, 28514442, 33961781]; UBXN4 (BioGRID) [PMID 33961781]; UCP2 (IntAct/BioGRID) [PMID 26186194, 28514442, 33961781]; VAPA (BioGRID) [PMID 33961781]; VASH1 (IntAct/BioGRID) [PMID 28514442]; WDR6 (IntAct/BioGRID) [PMID 28514442, 33961781]; ZBBX (IntAct/BioGRID) [PMID 28514442, 33961781]; ZNF154 (BioGRID) [PMID 33961781]; ZNF321P (BioGRID) [PMID 33961781]; ZWINT (BioGRID) [PMID 33961781].